Oncorhynchus mykiss: curated Gene Ontology annotations (part 2 of 5)
Source: UniProt-GOA
Evidence codes: EXP inferred from experiment; IC inferred by curator; IDA direct assay; IMP mutant phenotype; IPI physical interaction; ISS sequence or structural similarity; NAS non-traceable author statement; ND no data; TAS traceable author statement

nuclear estrogen receptor activity (molecular function, GO:0030284)
- esr1: enables, IDA PMID:7789614; enables, IDA PMID:10650938; enables, IMP PMID:7588805

nuclear estrogen receptor binding (molecular function, GO:0030331)
- esr1: enables, IPI with UniProtKB:P16058 PMID:10859267

nuclear glucocorticoid receptor activity (molecular function, GO:0004883)
- Q6RKQ3: enables, IDA PMID:12914532
- nr3c1: enables, IDA PMID:12914532

nuclear receptor activity (molecular function, GO:0004879)
- arnt: contributes to, ISS
- nr3c1: enables, ISS
- thra (Thyroid hormone receptor alpha): enables, ISS

nucleic acid binding (molecular function, GO:0003676)
- P02315: enables, EXP PMID:6273163

oxidoreductase activity, acting on NAD(P)H (molecular function, GO:0016651)
- 3 beta-HSD: enables, IDA PMID:6961480

oxygen binding (molecular function, GO:0019825)
- ngb1: enables, ISS
- ngb2: enables, ISS

peptidase inhibitor activity (molecular function, GO:0030414)
- Q91195 (Cystatin): enables, IDA PMID:10904862

peptide binding (molecular function, GO:0042277)
- CRIP1 (LIM zinc-binding domain-containing protein): enables, ISS

peptide hormone binding (molecular function, GO:0017046)
- SSTR1A (G-protein coupled receptors family 1 profile domain-containing protein): enables, IMP PMID:20732992; enables, IPI with UniProtKB:Q91194-PRO_0000033141 PMID:15253878
- GHR2a: enables, IDA PMID:10434933; enables, IDA (occurs in Sertoli cell; occurs in liver) PMID:9475405; enables, IDA (occurs in liver) PMID:2026319
- LOC110525630 (G-protein coupled receptors family 1 profile domain-containing protein): enables, IMP PMID:12732336
- Q50H41: enables, IDA PMID:10434933; enables, IDA (occurs in Sertoli cell; occurs in liver) PMID:9475405; enables, IDA (occurs in liver) PMID:2026319
- SSTR1B (G-protein coupled receptors family 1 profile domain-containing protein): enables, IMP PMID:20732992; enables, IPI with UniProtKB:Q91194-PRO_0000033141 PMID:15253878
- Q9DE08 (Prolactin receptor): enables, IDA PMID:10890569; enables, IMP PMID:11165044
- PRLR (Prolactin receptor): enables, IDA PMID:10890569
- D7REY1 (Somatostatin receptor type 2): enables, IMP PMID:20732992

peptidyl-cysteine S-nitrosylase activity (molecular function, GO:0035605)
- gapdh: enables, ISS

phosphatidylinositol binding (molecular function, GO:0035091)
- rag2: enables, ISS

phosphatidylinositol-3,4,5-trisphosphate binding (molecular function, GO:0005547)
- rag2: enables, ISS

phosphatidylinositol-3,4-bisphosphate binding (molecular function, GO:0043325)
- rag2: enables, ISS

phosphatidylinositol-3,5-bisphosphate binding (molecular function, GO:0080025)
- rag2: enables, ISS

phosphatidylinositol-4,5-bisphosphate binding (molecular function, GO:0005546)
- rag2: enables, ISS

phosphoenolpyruvate carboxykinase activity (molecular function, GO:0004611)
- Q98T97 (phosphoenolpyruvate carboxykinase (GTP)): enables, IDA (occurs in liver) PMID:26439857

phosphoprotein binding (molecular function, GO:0051219)
- stl2: enables, IPI with UniProtKB:O93605 PMID:9668106; enables, IPI with UniProtKB:Q9PSX4 PMID:9668106; enables, IPI with UniProtKB:Q9W6Z4 PMID:9668106

piRNA binding (molecular function, GO:0034584)
- piwil2: enables, ISS

prolactin receptor binding (molecular function, GO:0005148)
- prl (Prolactin): enables, IMP PMID:11165044

promoter-specific chromatin binding (molecular function, GO:1990841)
- myod1: enables, ISS
- tp53: enables, ISS
- myod2 (Myoblast determination protein 1 homolog 2): enables, ISS

protein binding (molecular function, GO:0005515)
- vgt (Vitellogenin domain-containing protein): enables, IPI with UniProtKB:Q9IB52 PMID:9668106
- vtg receptor (Vitellogenin receptor): enables, IPI with UniProtKB:O93605 (occurs in oocyte) PMID:8882494; enables, IPI with UniProtKB:Q9PSX4 (occurs in oocyte) PMID:8882494; enables, IPI with UniProtKB:Q9W6Z4 (occurs in oocyte) PMID:8882494
- vtg1 (Vitellogenin): enables, IPI with UniProtKB:Q9IB52 PMID:9668106
- arnt: enables, IPI with UniProtKB:P30561 PMID:8940073

protein heterodimerization activity (molecular function, GO:0046982)
- arnt: enables, IPI with UniProtKB:P30561 PMID:11230806

protein homodimerization activity (molecular function, GO:0042803)
- LOC110498448 (CARD domain-containing protein): enables, IDA PMID:25834783
- esr1: enables, IPI with UniProtKB:P16058 PMID:10859267
- stl3: enables, IDA PMID:11471732
- BCL10 (CARD domain-containing protein): enables, IDA PMID:25834783
- rag1: enables, ISS
- cisd2a: enables, ISS
- O57396: enables, IMP PMID:9524264
- stl2: enables, IDA PMID:11471732
- HSF1: enables, IDA PMID:14764086
- TNF-alpha (Lymphotoxin-alpha): enables, IDA PMID:12818638
- cisd2b: enables, ISS

protein-disulfide reductase activity (molecular function, GO:0015035)
- M9WEU5 (Gamma-interferon-inducible lysosomal thiol reductase): enables, IMP PMID:24006043

proton channel activity (molecular function, GO:0015252)
- mt-atp6 (ATP synthase F(0) complex subunit a): enables, ISS

pyruvate kinase activity (molecular function, GO:0004743)
- Q8JGL9 (pyruvate kinase): enables, IDA (occurs in midbrain; occurs in hypothalamus; happens during response to starvation; occurs in telencephalon; happens during response to food) PMID:16614057; enables, IDA (happens during response to glucose; occurs in hypothalamus; occurs in hindbrain; occurs in endocrine pancreas) PMID:17567722; enables, IDA (occurs in liver; happens during response to high population density) PMID:26439857
- PK (pyruvate kinase): enables, IDA (occurs in midbrain; occurs in hypothalamus; happens during response to starvation; occurs in telencephalon; happens during response to food) PMID:16614057; enables, IDA (happens during response to glucose; occurs in hypothalamus; occurs in hindbrain; occurs in endocrine pancreas) PMID:17567722; enables, IDA (occurs in liver; happens during response to high population density) PMID:26439857

retinoic acid binding (molecular function, GO:0001972)
- rarg a: enables, IMP PMID:11589627
- rara: enables, IMP PMID:11589627

retinoid binding (molecular function, GO:0005501)
- rarg a: enables, IMP (has input 9-cis-retinoic acid; has input 9-cis-retinal) PMID:11589627
- rara: enables, IMP (has input 9-cis-retinoic acid; has input 9-cis-retinal) PMID:11589627
- rxr (Retinoid X receptor): enables, IMP (has input 9-cis-retinoic acid; has input 9-cis-retinal) PMID:11589627

retinol binding (molecular function, GO:0019841)
- rarg a: enables, IMP PMID:11589627
- rara: enables, IMP PMID:11589627

rhamnose binding (molecular function, GO:0033296)
- stl3: enables, IDA PMID:11471732
- stl1: enables, IDA PMID:9668106; enables, IDA PMID:11471732
- stl2: enables, IDA PMID:9668106; enables, IDA PMID:11471732

sequence-specific DNA binding (molecular function, GO:0043565)
- hsf2: enables, IDA PMID:15023536
- rag1: enables, ISS
- nr3c1: enables, IMP PMID:9570941
- O57399 (Transcription factor SOX): enables, IMP PMID:9602142

sequence-specific double-stranded DNA binding (molecular function, GO:1990837)
- arnt: enables, ISS

signaling receptor binding (molecular function, GO:0005102)
- vgt: enables, IPI with UniProtKB:Q90W12 (occurs in oocyte) PMID:8882494
- vtg1: enables, IPI with UniProtKB:Q90W12 (occurs in oocyte) PMID:8882494

small molecule binding (molecular function, GO:0036094)
- U6C7B8 (Transthyretin): enables, IDA PMID:23994290

solute:inorganic anion antiporter activity (molecular function, GO:0005452)
- slc4a1: enables, ISS

somatostatin receptor activity (molecular function, GO:0004994)
- SSTR1A: enables, IDA PMID:20732992
- SSTR1B: enables, IDA PMID:20732992
- D7REY1: enables, IDA PMID:20732992

somatostatin receptor binding (molecular function, GO:0031877)
- sst2 (Somatostatin-2): enables, IDA (occurs in hepatocyte) PMID:9784301

steroid 17-alpha-monooxygenase activity (molecular function, GO:0004508)
- cyp17a1 (Steroid 17-alpha-hydroxylase/17,20 lyase): enables, IMP PMID:1451787

steroid binding (molecular function, GO:0005496)
- nr3c1: enables, ISS
- esr2 (Estrogen receptor beta): enables, ISS

steroid hormone binding (molecular function, GO:1990239)
- Q6RKQ3: enables, IDA PMID:12914532
- esr1: enables, IDA (part of hepatocyte) PMID:17662327; enables, IDA PMID:7588805; enables, IDA PMID:7821709
- A0A060WZN4: enables, IDA PMID:18339711
- SHBGb: enables, IDA PMID:18339711
- nr3c1: enables, IDA PMID:12914532; enables, ISS
- esr2: enables, IDA (occurs in hepatocyte) PMID:17662327
- Q2WFI5: enables, IDA PMID:11792437; enables, IDA PMID:1751398; enables, IDA PMID:11121290

superoxide dismutase activity (molecular function, GO:0004784)
- SODC (Superoxide dismutase [Cu-Zn]): enables, IDA (occurs in liver) PMID:24055672; enables, IDA PMID:23207478
- SOD1 (Superoxide dismutase [Cu-Zn]): enables, IDA (occurs in liver) PMID:24055672; enables, IDA PMID:23207478

superoxide-generating NAD(P)H oxidase activity (molecular function, GO:0016175)
- gp91phox (NADPH oxidase 2): enables, ISS

superoxide-generating NADPH oxidase activator activity (molecular function, GO:0016176)
- A0A060YRU3 (Prolactin): enables, ISS
- prl: enables, ISS

testosterone 6-beta-hydroxylase activity (molecular function, GO:0050649)
- Q90WD3 (Cytochrome P450 3A): enables, IMP PMID:12646270
- cyp3a27 (Cytochrome P450 3A27): enables, IDA (occurs in caecum; occurs in liver) PMID:11740908; enables, IMP PMID:12433811

thioredoxin-dependent peroxiredoxin activity (molecular function, GO:0140824)
- Q91191 (Peroxiredoxin): enables, ISS

thyroid hormone binding (molecular function, GO:0070324)
- U6C7B8: enables, IDA PMID:23994290
- thra: enables, ISS

toxic substance binding (molecular function, GO:0015643)
- U6C7B8: enables, IDA PMID:23994290

toxin transmembrane transporter activity (molecular function, GO:0019534)
- slco1d1 (Solute carrier organic anion transporter family member): enables, IDA (has input microcystin-LR) PMID:25218291
- slcold1 (Solute carrier organic anion transporter family member): enables, IDA (has input microcystin-LR) PMID:25218291

transcription cis-regulatory region binding (molecular function, GO:0000976)
- Pax8a: enables, IMP PMID:24380675
- Pax8b: enables, IMP PMID:24380675
- O57396: enables, IMP PMID:9524264

transcription corepressor activity (molecular function, GO:0003714)
- arnt: enables, IDA PMID:11230806
- LOC110488554 (Histone deacetylase): enables, ISS
- LOC110504769 (Histone deacetylase): enables, ISS

transmembrane protein transporter activity (molecular function, GO:0008320)
- SC61G (Protein transport protein Sec61 subunit gamma): enables, ISS

transmembrane transporter activity (molecular function, GO:0022857)
- slco1d1: enables, IDA (has input microcystin-LR) PMID:25218291
- slcold1: enables, IDA (has input microcystin-LR) PMID:25218291

type 1 somatostatin receptor binding (molecular function, GO:0031878)
- sst2: enables, IPI with UniProtKB:Q5G546, UniProtKB:Q5G547 PMID:15253878

type 1 vasoactive intestinal polypeptide receptor binding (molecular function, GO:0031891)
- vip: enables, ISS

type I interferon receptor activity (molecular function, GO:0004905)
- ifnar2 (Interferon alpha/beta receptor 2): enables, IMP PMID:24244163
- ifnar1b (Interferon alpha/beta receptor 1b): enables, IMP PMID:24244163

type II interferon binding (molecular function, GO:0019964)
- ifngr1 (Fibronectin type-III domain-containing protein): enables, IPI with UniProtKB:Q5QSL2 PMID:19454334; enables, IPI with UniProtKB:B6UQB6 PMID:19454334; enables, IPI with UniProtKB:B6UQB7 PMID:19454334
- IFNGR1 (Fibronectin type-III domain-containing protein): enables, IPI with UniProtKB:Q5QSL2 PMID:19454334; enables, IPI with UniProtKB:B6UQB6 PMID:19454334; enables, IPI with UniProtKB:B6UQB7 PMID:19454334
- IFNGR2 (Interferon-gamma receptor 2): enables, IPI with UniProtKB:Q5QSL2 PMID:19454334; enables, IPI with UniProtKB:B6UQB6 PMID:19454334; enables, IPI with UniProtKB:B6UQB7 PMID:19454334

type II interferon receptor binding (molecular function, GO:0005133)
- ifng2 (Interferon gamma2): enables, IPI with UniProtKB:B6RLL0 PMID:19454334; enables, IPI with UniProtKB:A1IMH9 PMID:19454334; enables, IPI with UniProtKB:A0A060YX94 PMID:19454334
- IFNgamma2 (Interferon gamma 2): enables, IPI with UniProtKB:B6RLL0 PMID:19454334; enables, IPI with UniProtKB:A1IMH9 PMID:19454334; enables, IPI with UniProtKB:A0A060YX94 PMID:19454334
- ifng (Interferon gamma): enables, IPI with UniProtKB:B6RLL0 PMID:19454334; enables, IPI with UniProtKB:A1IMH9 PMID:19454334; enables, IPI with UniProtKB:A0A060YX94 PMID:19454334
- IFNgamma1 (Interferon gamma 1): enables, IPI with UniProtKB:B6RLL0 PMID:19454334; enables, IPI with UniProtKB:A1IMH9 PMID:19454334; enables, IPI with UniProtKB:A0A060YX94 PMID:19454334

tyrosine 3-monooxygenase activity (molecular function, GO:0004511)
- th (Tyrosine 3-monooxygenase): enables, IDA (occurs in kidney; occurs in telencephalon; occurs in hypothalamus; occurs in myelencephalon) PMID:9721717

ubiquitin-protein transferase activity (molecular function, GO:0004842)
- rag1: enables, ISS

voltage-gated potassium channel activity (molecular function, GO:0005249)
- kcna2: enables, ISS
- Q9I829: enables, ISS

voltage-gated sodium channel activity (molecular function, GO:0005248)
- ASIC4 (Acid-sensing ion channel 4): enables, IMP PMID:24898589
- ASIC1 (Acid-sensing ion channel 1): enables, IMP PMID:24898589

xenobiotic transmembrane transporter activity (molecular function, GO:0042910)
- Abcb1: enables, IMP (part of hepatocyte) PMID:19008001
- Mrp2 (Multidrug resistance associated protein 2): enables, IMP (part of hepatocyte) PMID:19008001
- Abcb11 (Bile salt export pump): enables, IMP (part of hepatocyte) PMID:19008001

zinc ion binding (molecular function, GO:0008270)
- mta: enables, IDA PMID:12597895
- CRIP1: enables, ISS
- rag2: enables, ISS
- rag1: enables, ISS

BAT3 complex (cellular component, GO:0071818)
- ubl4aa (Ubiquitin-like protein 4A-A): part of, ISS
- ubl4ab (Ubiquitin-like protein 4A-B): part of, ISS

CBM complex (cellular component, GO:0032449)
- LOC110498448: part of, IMP PMID:25834783
- BCL10: part of, IMP PMID:25834783

NLS-dependent protein nuclear import complex (cellular component, GO:0042564)
- stl3: part of, IDA (part of oocyte) PMID:25511304
- kpna7: part of, IDA (part of oocyte) PMID:25511304

P granule (cellular component, GO:0043186)
- piwil2: located in, ISS

PET complex (cellular component, GO:1990923)
- piwil2: part of, ISS

PML body (cellular component, GO:0016605)
- hsf2: located in, IDA PMID:15023536

actin filament (cellular component, GO:0005884)
- LOC110498448: located in, IDA PMID:25834783
- BCL10: located in, IDA PMID:25834783

apical part of cell (cellular component, GO:0045177)
- ECaC (Epithelial calcium channel): located in, IDA (part of gill lamella; part of gill filament) PMID:16651558
- NHE3 (Sodium/hydrogen exchanger): located in, IDA (part of gill; part of kidney) PMID:18626081
- Q68YC2 (Carbonic anhydrase): located in, IDA (part of epithelial cell of proximal tubule; part of epithelial cell of distal tubule) PMID:16571594
- c5ar1: located in, ISS
- NHE2 (Sodium/hydrogen exchanger): located in, IDA (part of gill) PMID:27965271
- ASIC4: located in, IDA (part of epithelial cell; part of gill) PMID:24898589
- NHE3b (Sodium/hydrogen exchanger): located in, IDA (part of gill) PMID:27965271
- A8QJ81 (Ammonium transporter AmtB-like domain-containing protein): located in, IDA (part of gill; part of yolk sac; part of epithelium) PMID:27965271
- nr3c2: located in, IDA (part of enterocyte) PMID:21343325

apical plasma membrane (cellular component, GO:0016324)
- LOC110489677 (H(+)-transporting two-sector ATPase): located in, IDA (part of gill) PMID:10887067
- NHE3: located in, IDA (part of mesonephric proximal tubule) PMID:18667717
- A0A060X7C2 (Aquaporin-8): located in, IDA (part of enterocyte) PMID:23868847
- A0A077CZQ7 (Aquaporin 8): located in, IDA (part of enterocyte) PMID:23868847
- CA4 (Carbonic anhydrase): located in, IDA (part of epithelial cell of proximal tubule) PMID:16571594

axon (cellular component, GO:0030424)
- A0A060WYV9: located in, IDA (part of Purkinje cell; part of vestibulolateralis lobe) PMID:9729399
- pvalb2: located in, IDA (part of Purkinje cell; part of vestibulolateralis lobe) PMID:9729399
- vim (Vimentin): located in, ISS
- Q9I829: located in, ISS

axon terminus (cellular component, GO:0043679)
- A0A060WYV9: located in, IDA (part of Purkinje cell) PMID:9729399
- pvalb2: located in, IDA (part of Purkinje cell) PMID:9729399

basal part of cell (cellular component, GO:0045178)
- LOC110527533 (EF-hand domain-containing protein): located in, IDA (part of sensory hair cell; part of macula of saccule of membranous labyrinth) PMID:8407604
- A0A060YVE5 (EF-hand domain-containing protein): located in, IDA (part of sensory hair cell; part of macula of saccule of membranous labyrinth) PMID:8407604
- LOC110487342 (Protein S100): located in, IDA (part of sensory hair cell; part of macula of saccule of membranous labyrinth) PMID:8407604
- LOC110514794 (Protein S100): located in, IDA (part of sensory hair cell; part of macula of saccule of membranous labyrinth) PMID:8407604

basal plasma membrane (cellular component, GO:0009925)
- cyp1a3: located in, IDA (part of hepatocyte; part of liver perisinusoidal space) PMID:8339279
- CYP1A3 (Cytochrome P450 1A): located in, IDA (part of hepatocyte; part of liver perisinusoidal space) PMID:8339279
- cyp1a1 (Cytochrome P450 1A1): located in, IDA (part of hepatocyte; part of liver perisinusoidal space) PMID:8339279

basolateral part of cell (cellular component, GO:1990794)
- nr3c2: located in, IDA (part of enterocyte) PMID:21343325
- nr3c1: located in, IDA (part of kidney) PMID:21343325

basolateral plasma membrane (cellular component, GO:0016323)
- c5ar1: located in, ISS
- CA4: located in, IDA (part of epithelial cell of proximal tubule) PMID:16571594

brush border (cellular component, GO:0005903)
- NHE3: located in, IDA (part of mesonephric proximal tubule) PMID:18667717
- Q9DFE0 (Putative intelectin): located in, IDA PMID:19046637
- P81018: located in, IDA PMID:19046637

cell body (cellular component, GO:0044297)
- A0A060W386 (ACTA protein): located in, ISS (part of mesenchymal stem cell)
- grp (Gastrin-releasing peptide): located in, IDA (part of nucleus preopticus; part of medial part of ventral lateral nucleus; part of hypothalamus; part of nucleus of midbrain tegmentum; part of torus semicircularis) PMID:7991445
- LOC110491380 (ACTA protein): located in, ISS (part of mesenchymal stem cell)
- LOC110522536 (ACTC protein): located in, ISS (part of mesenchymal stem cell)
- LOC110497758 (ACTC protein): located in, ISS (part of mesenchymal stem cell)

cell body fiber (cellular component, GO:0070852)
- grp: located in, IDA (part of nucleus preopticus; part of medial part of ventral lateral nucleus; part of hypothalamus; part of nucleus of midbrain tegmentum; part of torus semicircularis) PMID:7991445
- th: located in, IDA (part of neuron; part of pretectal region; part of neuron; part of lateral dorsal nucleus; part of neuron) PMID:12115673

cell periphery (cellular component, GO:0071944)
- A8C7X1: located in, IDA (part of gastrointestinal system epithelium) PMID:25655333

cell surface (cellular component, GO:0009986)
- c3: located in, ISS

cellular_component (cellular component, GO:0005575)
- LXR: is active in, ND
- lin52: is active in, ND

chromatin (cellular component, GO:0000785)
- P07746: located in, IDA PMID:6273163
- P02315: located in, IDA PMID:6273163

classical-complement-pathway C3/C5 convertase complex (cellular component, GO:0005601)
- c3: part of, ISS

cortical granule (cellular component, GO:0060473)
- stl3: located in, IDA (part of egg cell) PMID:12031414
- stl1: located in, IDA (part of egg cell) PMID:12031414
- stl2: located in, IDA (part of egg cell) PMID:12031414

cytolytic granule (cellular component, GO:0044194)
- Q9DFE0: located in, IDA PMID:19046637
- P81018: located in, IDA PMID:19046637

cytoplasm (cellular component, GO:0005737)
- antiprot1 (Serpin domain-containing protein): located in, IDA (part of Sertoli cell; part of Leydig cell) PMID:20959146
- Q6RKQ3: located in, IMP PMID:18483153
- mx2 (Interferon-induced GTP-binding protein Mx2): located in, EXP PMID:9188599
- gapdh: located in, ISS
- itln: located in, IDA (part of hepatic sinusoid; part of swim bladder; part of epithelium; part of intestinal epithelial cell; part of epithelium of intestinal villus) PMID:18502147
- HSP90BA (Histidine kinase/HSP90-like ATPase domain-containing protein): located in, IDA (part of liver; part of hepatocyte; part of heart) PMID:20483255; located in, IDA (part of liver) PMID:16228933
- sumo1 (Small ubiquitin-related modifier 1): located in, ISS
- piwil2: located in, ISS
- EIF2S1 (Eukaryotic translation initiation factor 2 subunit 1): located in, ISS
- stl3: located in, IDA (part of oocyte) PMID:25511304
- STAT1 (STAT transcription factor protein interaction domain-containing protein): located in, ISS
- A0A060W386: located in, ISS (part of mesenchymal stem cell)
- mx3 (Interferon-induced GTP-binding protein Mx3): located in, EXP PMID:9188599
- myd88 (Myeloid differentiation primary response protein MyD88): located in, IDA PMID:27776995
- CRIP1: located in, ISS
- HSP90BB (Histidine kinase/HSP90-like ATPase domain-containing protein): located in, IDA (part of liver; part of hepatocyte; part of cardiac muscle cell) PMID:20483255; located in, IDA (part of liver) PMID:16228933
- ddit4l (DNA damage-inducible transcript 4-like protein): located in, ISS
- tradd (Tumor necrosis factor receptor type 1-associated DEATH domain protein): located in, ISS
- gch1: located in, ISS
- LOC110527533: located in, IDA (part of sensory hair cell; part of macula of saccule of membranous labyrinth) PMID:8407604
- vim: located in, IDA (part of oocyte) PMID:8907703; located in, ISS
- Q98TT1 (Eukaryotic translation initiation factor 2 subunit 1): located in, IDA PMID:12590973
- cyp1a3: located in, IDA (part of hepatocyte; part of cholangiocyte) PMID:18281257
- HSC70A (Heat shock 70kDa protein 8 isoform a): located in, IDA (part of cardiac muscle cell; part of liver) PMID:20483255
- mda5: located in, IDA PMID:21680521
- P81018: located in, IDA (part of epithelial cell; part of gill lamella; part of liver; part of venule; part of granulocyte) PMID:18407519
- hif1a: located in, ISS
- LOC110491380: located in, ISS (part of mesenchymal stem cell)
- hsc71 (Heat shock cognate 70 kDa protein): located in, IDA (part of cardiac muscle cell; part of liver) PMID:20483255
- HSP70a (Heat shock 70kDa protein): located in, IDA (part of hepatocyte) PMID:20483255; located in, IDA (part of liver) PMID:16228933
- tp53: located in, ISS
- A8C7X1: located in, IDA (part of gill; part of epithelial cell) PMID:25655333
- LOC110497629 (small monomeric GTPase): located in, IDA PMID:8736390
- A0A060YVE5: located in, IDA (part of sensory hair cell; part of macula of saccule of membranous labyrinth) PMID:8407604
- HSP70b (Heat shock 70kDa protein): located in, IDA (part of hepatocyte) PMID:20483255; located in, IDA (part of liver) PMID:16228933
- nr3c2: located in, IDA (part of Sertoli cell; part of vas deferens epithelium) PMID:18489781
- nr3c1: located in, IDA (part of kidney) PMID:21343325; located in, IDA PMID:26108487; located in, IMP PMID:18483153
- CYP1A3: located in, IDA (part of hepatocyte; part of cholangiocyte) PMID:18281257
- cyp1a1: located in, IDA (part of hepatocyte; part of cholangiocyte) PMID:18281257
- LOC110522536: located in, ISS (part of mesenchymal stem cell)
- A0A060VR90 (Signal transducer and activator of transcription): located in, ISS
- LOC110487342: located in, IDA (part of sensory hair cell; part of macula of saccule of membranous labyrinth) PMID:8407604
- kpna7: located in, IDA (part of oocyte) PMID:25511304
- cyp3a27: located in, IDA (part of cardiac stomach; part of pyloric stomach; part of vent; part of enterocyte; part of hepatocyte) PMID:11740908
- LOC110497758: located in, ISS (part of mesenchymal stem cell)
- LOC110514794: located in, IDA (part of sensory hair cell; part of macula of saccule of membranous labyrinth) PMID:8407604
- rps6 (Small ribosomal subunit protein eS6): located in, ISS
- socs1 (Suppressor of cytokine signaling 1): located in, ISS

cytoplasmic side of plasma membrane (cellular component, GO:0009898)
- stl1: located in, IDA (part of egg cell) PMID:12031414

cytoplasmic vesicle (cellular component, GO:0031410)
- A0A060X7C2: located in, IDA (part of enterocyte) PMID:23868847
- A0A077CZQ7: located in, IDA (part of enterocyte) PMID:23868847

cytoskeleton (cellular component, GO:0005856)
- vim: located in, IDA (part of pigmented layer of retina; part of brain; part of ovary; part of photoreceptor layer of retina; part of outer nuclear layer of retina) PMID:8907703
- B-actin (Actin beta): located in, ISS

cytosol (cellular component, GO:0005829)
- Q6RKQ3: located in, IDA (part of hypothalamus) PMID:9514842
- mx2: located in, IMP PMID:9188599
- gapdh: located in, ISS
- vgt: located in, IDA PMID:1751398
- rarg a: located in, IDA PMID:11589627
- mx3: located in, IMP PMID:9188599
- rara: located in, IMP PMID:11589627
- ubl4aa: located in, ISS
- Q9DFE0: located in, IDA PMID:19046637
- P81018: located in, IDA PMID:19046637
- gh1: located in, IDA PMID:1751398
- ubl4ab: located in, ISS
- RB1 (Retinoblastoma-associated protein): located in, IDA (part of liver) PMID:11567901
- IFN1 (Type I interferon 1): located in, IDA PMID:24244163
- CML1 (G-protein coupled receptors family 1 profile domain-containing protein): located in, IDA (part of oocyte) PMID:7843557
- gh2: located in, IDA PMID:1751398
- vtg1: located in, IDA PMID:1751398
- nr3c2: located in, IMP PMID:10802282
- ifnar1b: located in, IDA PMID:24244163
- ifna3 (Interferon a3): located in, IDA PMID:24244163

cytosolic small ribosomal subunit (cellular component, GO:0022627)
- rps6: part of, ISS

dendrite (cellular component, GO:0030425)
- A0A060WYV9: located in, IDA (part of Purkinje cell; part of corpus cerebelli) PMID:9729399
- pvalb2: located in, IDA (part of Purkinje cell; part of corpus cerebelli) PMID:9729399
